GO term: titin-telethonin complex
Species: Rattus norvegicus
Database: Gene Ontology annotations
Description: A protein complex formed between the N-terminus of the giant sarcomeric filament protein titin and the Z-disk ligand, telethonin. The complex is part of the Z-disk of the skeletal and cardiac sarcomere. Telethonin binding to titin might be essential for the initial assembly, stabilization and functional integrity of the titin filament, and hence important for muscle contraction relaxation in mature myofibrils.
Identifier: GO:1990733
Parent terms: is a protein-containing complex; part of Z disc
Aspect: cellular component
Evidence codes: ISO sequence orthology

Genes annotated directly (2):
- Ttn (titin): part of, ISO
- Tcap (titin-cap): part of, ISO
